Organism: Homo sapiens
Source: Probes & Drugs

Targets (5):
- EGLN2 (egl-9 family hypoxia inducible factor 2): inhibitor; biochemical pActivity 6.31; cellular pActivity 6.32
- HIF1AN (hypoxia inducible factor 1 subunit alpha inhibitor): biochemical pActivity 4.34
- EGLN3 (egl-9 family hypoxia inducible factor 3): inhibitor; biochemical pActivity 6.31; cellular pActivity 6.35
- EGLN1 (egl-9 family hypoxia inducible factor 1): inhibitor; biochemical pActivity 7.35; cellular pActivity 6.55; drug target
- A085R: cellular pActivity 4.68

Compound: molidustat
